Gene set: morphogenesis of embryonic epithelium (GO:0016331)
Species: Caenorhabditis elegans
Database: WormEnrichr library GO Biological Process GeneRIF Predicted zscore
Set type: genes predicted for the term from their co-expression with genes already linked to it

Genes (200):
aat-3, afd-1, agr-1, ajm-1, alg-1, apa-2, arrd-4, atf-2, atg-2, atgp-1, attf-4, B0198.3, B0228.6, bet-2, C06B8.7, C08G9.2, C46C2.2, C52B9.8, cam-1, cbp-1, cdh-1, cdh-3, cdh-4, cdh-9, ced-11,
ceh-20, ceh-6, cfz-2, chd-3, chd-7, chts-1, clc-8, clec-78, cnt-2, coh-1, col-121, col-76, col-99, crb-1, cutl-28, cwn-1, D2005.6, daf-19, daf-3, ddr-1, ddr-2, dep-1, dex-1, dgn-1, din-1,
dip-2, dlg-1, dpy-17, dpy-21, dpy-22, dpy-27, dys-1, ebax-1, efn-4, egl-27, egl-30, egl-46, elks-1, epi-1, F10G8.8, F11D5.1, F14B4.1, F20C5.6, F25F8.1, F46H5.4, F47G4.4, F52G3.1, F53B3.3, F53B3.5, F54C8.6,
faxc-1, fln-2, fmi-1, fmil-1, frm-5.1, gap-2, gei-4, gei-8, gogo-1, grdn-1, hbl-1, hlb-1, hmp-1, hmr-1, hst-3.2, ifa-3, igcm-1, igcm-2, igcm-3, jac-1, jmjd-3.1, K01A2.3, K09F5.6, kal-1, klc-2,
kpc-1, lam-1, lam-2, lam-3, ldb-1, let-526, lgl-1, lin-17, lin-59, lrch-1, lrk-1, lron-11, lrp-2, mab-20, madd-2, magi-1, mec-8, mig-10, mig-15, mig-38, miz-1, myrf-2, nab-1, ncam-1, ncx-3,
nlr-1, nsy-1, osg-1, pat-3, pha-4, pkn-1, plx-1, plx-2, pqn-41, ptp-1, ptp-3, ptr-25, ptrn-1, R03H10.2, R09E10.5, rga-2, rga-9, rig-1, rpm-1, rsf-1, sax-3, scd-1, sdn-1, sec-16A.2, set-16,
set-19, shn-1, slo-1, sma-1, sma-9, sor-1, spc-1, src-1, sup-26, sup-37, syd-2, syd-9, syg-1, syg-2, T09B4.5, T19C4.1, T26C12.3, tag-278, ten-1, tln-1, toca-1, tol-1, tsp-17, ttx-1, ttyh-1,
unc-33, unc-44, unc-5, unc-53, unc-6, unc-70, unc-73, unc-84, vab-15, vab-3, vav-1, W01C8.5, W03G11.4, W04A8.4, wdfy-3, Y39G10AR.11, Y43F8C.3, Y64G10A.7, Y75B8A.6, zag-1, zfh-2, zfp-1, ZK287.1, zoo-1, ztf-6
